# CNTNAP4

Organism: Homo sapiens
Source: miEAA, NPInter mature

microRNAs (44):
hsa-miR-1183 hsa-miR-125b-1-3p hsa-miR-127-3p hsa-miR-132-3p hsa-miR-154-3p hsa-miR-155-3p hsa-miR-15a-3p hsa-miR-15b-3p hsa-miR-16-1-3p hsa-miR-16-2-3p hsa-miR-194-5p hsa-miR-195-3p hsa-miR-212-3p hsa-miR-214-3p hsa-miR-219a-1-3p hsa-miR-302c-3p hsa-miR-31-3p hsa-miR-3120-3p hsa-miR-338-3p hsa-miR-375-3p hsa-miR-376a-3p hsa-miR-376b-3p hsa-miR-376c-3p hsa-miR-424-3p hsa-miR-4251
hsa-miR-4282 hsa-miR-4307 hsa-miR-485-3p hsa-miR-487a-3p hsa-miR-497-3p hsa-miR-505-3p hsa-miR-513a-3p hsa-miR-539-5p hsa-miR-545-3p hsa-miR-576-3p hsa-miR-578 hsa-miR-582-3p hsa-miR-587 hsa-miR-589-3p hsa-miR-653-5p hsa-miR-657 hsa-miR-761 hsa-miR-889-3p hsa-miR-940
